Gene list: hemorrhoid
Species: Homo sapiens
Database: Harmonizome dataset DISEASES Text-mining Gene-Disease Association Evidence Scores
Description: A pelvic varix disease characterized by swollen, inflamed veins around the anus or lower rectum. (Human Disease Ontology, DOID_9746)
Set type: disease
Association: gene-disease associations from automated text-mining of biomedical literature
Measurement: association by text-mining

Genes (27):
- SUCLG1 (succinate-CoA ligase GDP/ADP-forming subunit alpha)
- ADH7 (alcohol dehydrogenase 7 (class IV), mu or sigma polypeptide)
- PATE1 (prostate and testis expressed 1)
- ALDH3A1 (aldehyde dehydrogenase 3 family member A1)
- IRX2-DT (IRX2 divergent transcript)
- ADH1A (alcohol dehydrogenase 1A (class I), alpha polypeptide)
- ADH4 (alcohol dehydrogenase 4 (class II), pi polypeptide)
- GNAQ (G protein subunit alpha q)
- SERPIND1 (serpin family D member 1)
- ADH1B (alcohol dehydrogenase 1B (class I), beta polypeptide)
- BMPR2 (bone morphogenetic protein receptor type 2)
- GNA11 (G protein subunit alpha 11)
- APOLD1 (apolipoprotein L domain containing 1)
- TGFB3 (transforming growth factor beta 3)
- ALDH2 (aldehyde dehydrogenase 2 family member)
- LDHA (lactate dehydrogenase A)
- FHIT (fragile histidine triad diadenosine triphosphatase)
- FLNA (filamin A)
- TGFB2 (transforming growth factor beta 2)
- MPO (myeloperoxidase)
- MMP7 (matrix metallopeptidase 7)
- MMP9 (matrix metallopeptidase 9)
- EDN1 (endothelin 1)
- MMP1 (matrix metallopeptidase 1)
- MMP2 (matrix metallopeptidase 2)
- VEGFA (vascular endothelial growth factor A)
- CD34 (CD34 molecule)
